Organism: Drosophila melanogaster
Source: Alliance of Genome Resources curated wild-type expression

Genes expressed here (5):
- shg (shotgun): (adult stage, immunohistochemistry) PMID:19245550
- Ir52d (Ionotropic receptor 52d): (adult stage, in situ reporter) PMID:25123314
- Ir52a (Ionotropic receptor 52a): (adult stage, in situ reporter) PMID:25123314
- Ir52c (Ionotropic receptor 52c): (adult stage, in situ reporter) PMID:25123314
- stan (starry night): (adult stage, immunohistochemistry) PMID:19245550

Structure: prothoracic tarsal bristle
Any microchaeta (FBbt:00005182) that is part of some prothoracic tarsal segment (FBbt:00004668).
Identifier: FBbt:00004283
Parent terms: is a microchaeta; is a prothoracic leg mechanosensory bristle; part of prothoracic tarsal segment
